Regulator (lncRNA or gene): FLVCR1-DT (FLVCR1 divergent transcript)
Species: Homo sapiens
Database: LncTarD

Positively regulated targets (4):
- E2F2 (E2F transcription factor 2): Malignant glioma, ceRNA(miR-4731-5p), cell proliferation(+);cell invasion(+);cell migration(+);colony formation(+); PMID 31699367
- E2F3 (E2F transcription factor 3): Non-small cell lung cancer, ceRNA(miR-573), cell proliferation(+);cell invasion(+); Non-small cell lung cancer, ceRNA(miR-573), cell proliferation(+);cell migration(+);cell invasion(+);apoptosis process(-); PMID 30309647
- MET (MET proto-oncogene, receptor tyrosine kinase): Hepatocellular carcinoma, ceRNA(miR-513c), cell proliferation(+);cell migration(+);cell invasion(+); PMID 29574975
- YAP1 (Yes1 associated transcriptional regulator): Ovarian cancer, ceRNA(miR-513), cell proliferation(+);cell invasion(+);apoptosis process(-);cell migration(+);epithelial to mesenchymal transition(+); PMID 31412903

Negatively regulated targets (2):
- miR-30b-3p: Malignant glioma, sponge, cell proliferation(+);cell invasion(+); PMID 32626942
- miR-458-5p: Cholangiocarcinoma, sponge, cell growth(+);cell proliferation(+);cell migration(+);cell invasion(+); PMID 31404302
